# negative regulation of protein tyrosine kinase activity

Organism: Homo sapiens
Source: Harmonizome dataset GO Biological Process Annotations
Set type: biological process
Association: gene-biological process associations from curated gene annotations
Measurement: association by literature curation

Any process that decreases the rate, frequency, or extent of protein tyrosine kinase activity. (Gene Ontology, GO_0061099)

Genes (17):
- SOCS4 (suppressor of cytokine signaling 4)
- CEP43 (centrosomal protein 43)
- RACK1 (receptor for activated C kinase 1)
- SH3BP5 (SH3 domain binding protein 5)
- CAV1 (caveolin 1)
- HYAL2 (hyaluronidase 2)
- CBLC (Cbl proto-oncogene C)
- IBTK (inhibitor of Bruton tyrosine kinase)
- SNX6 (sorting nexin 6)
- MVP (major vault protein)
- ZFYVE28 (zinc finger FYVE-type containing 28)
- SOCS5 (suppressor of cytokine signaling 5)
- ZGPAT (zinc finger CCCH-type and G-patch domain containing)
- ERRFI1 (ERBB receptor feedback inhibitor 1)
- PSEN1 (presenilin 1)
- SRCIN1 (SRC kinase signaling inhibitor 1)
- PTK6 (protein tyrosine kinase 6)

Link: http://amigo.geneontology.org/amigo/term/GO:0061099
